Organism: Homo sapiens
Source: Probes & Drugs

Targets (21):
- HDAC7 (histone deacetylase 7): biochemical pActivity 6.54
- CREBBP (CREB binding lysine acetyltransferase): biochemical pActivity 5.02
- HDAC10 (histone deacetylase 10): biochemical pActivity 6.54
- HDAC1 (histone deacetylase 1): biochemical pActivity 6.54
- CCL2 (C-C motif chemokine ligand 2): biochemical pActivity 6.2; cellular pActivity 8.2
- EP300 (EP300 lysine acetyltransferase): biochemical pActivity 4.71
- HDAC9 (histone deacetylase 9): biochemical pActivity 6.54
- HDAC6 (histone deacetylase 6): biochemical pActivity 6.54
- HDAC3 (histone deacetylase 3): biochemical pActivity 6.54
- HDAC11 (histone deacetylase 11): biochemical pActivity 6.54
- HDAC8 (histone deacetylase 8): biochemical pActivity 6.54
- HDAC5 (histone deacetylase 5): biochemical pActivity 6.54
- HDAC4 (histone deacetylase 4): biochemical pActivity 6.54
- BRD1 (bromodomain containing 1): biochemical pActivity 4.35
- BRD2 (bromodomain containing 2): inhibitor; biochemical pActivity 7.11; cellular pActivity 7.88
- BRD3 (bromodomain containing 3): inhibitor; biochemical pActivity 7.16; cellular pActivity 7.93
- BRD4 (bromodomain containing 4): inhibitor; biochemical pActivity 7.3; cellular pActivity 7.2
- JAK2 (Janus kinase 2): biochemical pActivity 5.0
- HDAC2 (histone deacetylase 2): biochemical pActivity 6.54
- BRDT (bromodomain testis associated): inhibitor; biochemical pActivity 7.96; cellular pActivity 6.87
- DNER (delta/notch like EGF repeat containing): biochemical pActivity 6.3

Compound: (+)-JQ1
